GO term: syntaxin binding
Species: Bos taurus
Database: Gene Ontology annotations
Description: Binding to a syntaxin, a SNAP receptor involved in the docking of vesicles.
Identifier: GO:0019905
Parent terms: is a SNARE binding
Child terms with annotated genes: syntaxin-1 binding (4); syntaxin-3 binding (1)
Aspect: molecular function
Evidence codes: IBA biological aspect of ancestor; IPI physical interaction

Genes annotated directly (1):
- VAMP2 (vesicle associated membrane protein 2): enables, IPI with STX4 PMID:21926345

Genes annotated directly: enables, IBA (7):
SNAP47, VAMP3, VAMP1, VAMP8, VPS52, STXBP5L, SNAP29

Further genes annotated to more specific terms (3):
SNAP25 STXBP1 STXBP2
